APITD1
Homo sapiens, miEAA, NPInter mature

microRNAs (7):
hsa-miR-3529-5p, hsa-miR-423-5p, hsa-miR-379-3p, hsa-miR-22-3p, hsa-miR-370-3p, hsa-miR-34c-5p, hsa-miR-182-3p
